Organism: Drosophila melanogaster
Source: Gene Ontology annotations
Aspect: biological process
Evidence codes: HGI high-throughput genetic interaction; IBA biological aspect of ancestor; IC inferred by curator; IDA direct assay; IGI genetic interaction; IMP mutant phenotype; ISM sequence model; ISS sequence or structural similarity

Genes annotated directly (22):
- tor (torso): involved in, IDA PMID:28087630
- Fgop2 (Fibroblast growth factor receptor 1 oncogene partner 2): involved in, HGI with Ras85D PMID:24643257
- Strip (Striatin interacting protein): involved in, HGI with Ras85D PMID:24643257
- CG4853 (uncharacterized protein): involved in, ISS
- Hmgcr (HMG Coenzyme A reductase): involved in, HGI with Ras85D PMID:24643257
- CG34393 (uncharacterized protein): involved in, ISS
- CG9098 (uncharacterized protein): involved in, ISM
- ksr (kinase suppressor of ras): involved in, IMP PMID:11850406; HGI with Ras85D PMID:24643257
- 14-3-3epsilon (14-3-3epsilon): involved in, HGI with Ras85D PMID:24643257
- 14-3-3zeta (14-3-3zeta): involved in, HGI with Ras85D PMID:24643257
- ave (aveugle): involved in, HGI with Ras85D PMID:24643257
- betaggt-I (beta subunit of type I geranylgeranyl transferase): involved in, HGI with Ras85D PMID:24643257
- Cka (Connector of kinase to AP-1): involved in, HGI with Ras85D PMID:24643257
- Sumo (Small ubiquitin like modifier): involved in, IMP PMID:19529778
- Fnta (Farnesyl transferase alpha subunit): involved in, HGI with Ras85D PMID:24643257
- Sos (Son of sevenless): involved in, IC PMID:7608150; IDA PMID:8391166
- Mob4 (MOB kinase activator 4): involved in, HGI with Ras85D PMID:24643257
- Sur-8 (Sur-8): involved in, HGI with Ras85D PMID:24643257; IBA
- Slmap (Sarcolemma associated protein): involved in, HGI with Ras85D PMID:24643257
- cnk (connector enhancer of ksr): involved in, IMP PMID:14517245; HGI with Ras85D PMID:24643257; IGI with Ras85D PMID:9814705; IGI with sev PMID:9814705
- Pp1-87B (Protein phosphatase 1 at 87B): involved in, HGI with Ras85D PMID:24643257
- CG7369 (uncharacterized protein): involved in, ISS

GO term: positive regulation of Ras protein signal transduction
Any process that activates or increases the frequency, rate or extent of Ras protein signal transduction.
Identifier: GO:0046579
Synonyms: up regulation of Ras protein signal transduction; up-regulation of Ras protein signal transduction; upregulation of Ras protein signal transduction
Parent terms: is a regulation of Ras protein signal transduction; is a positive regulation of small GTPase mediated signal transduction
Regulates: positively regulates Ras protein signal transduction
